DG(22:6(4Z,7Z,10Z,13Z,16Z,19Z)/22:4(7Z,10Z,13Z,16Z)/0:0)
Homo sapiens, Harmonizome dataset HMDB Metabolites of Enzymes

Link: http://www.hmdb.ca/metabolites/HMDB07785
Set type: metabolite
Association: protein-metabolite associations by manual literature curation
Measurement: association by literature curation

Genes (120):
- ARHGAP45 (Rho GTPase activating protein 45)
- PLEKHM3 (pleckstrin homology domain containing M3)
- PNLIPRP2 (pancreatic lipase related protein 2 (gene/pseudogene))
- PLCB2 (phospholipase C beta 2)
- RASGRP1 (RAS guanyl releasing protein 1)
- DGAT2L6 (diacylglycerol O-acyltransferase 2 like 6)
- STAC (SH3 and cysteine rich domain)
- SGMS2 (sphingomyelin synthase 2)
- SGMS1 (sphingomyelin synthase 1)
- GAL3ST1 (galactose-3-O-sulfotransferase 1)
- LIPF (lipase F, gastric type)
- PRKD2 (protein kinase D2)
- DGAT2 (diacylglycerol O-acyltransferase 2)
- LIPE (lipase E, hormone sensitive type)
- MOGAT3 (monoacylglycerol O-acyltransferase 3)
- VAV2 (vav guanine nucleotide exchange factor 2)
- DGKZ (diacylglycerol kinase zeta)
- PLCB3 (phospholipase C beta 3)
- CDC42BPG (CDC42 binding protein kinase gamma)
- CEL (carboxyl ester lipase)
- PLCE1 (phospholipase C epsilon 1)
- PITPNM1 (phosphatidylinositol transfer protein membrane associated 1)
- BRAF (B-Raf proto-oncogene, serine/threonine kinase)
- PLCZ1 (phospholipase C zeta 1)
- ARHGEF2 (Rho/Rac guanine nucleotide exchange factor 2)
- PLCH2 (phospholipase C eta 2)
- PLCG1 (phospholipase C gamma 1)
- SNTG1 (syntrophin gamma 1)
- PLCD3 (phospholipase C delta 3)
- DGKA (diacylglycerol kinase alpha)
- TRPC3 (transient receptor potential cation channel subfamily C member 3)
- PRKCZ (protein kinase C zeta)
- RASGRP3 (RAS guanyl releasing protein 3)
- DGKI (diacylglycerol kinase iota)
- PNLIPRP3 (pancreatic lipase related protein 3)
- DAGLA (diacylglycerol lipase alpha)
- PRKCD (protein kinase C delta)
- ROCK2 (Rho associated coiled-coil containing protein kinase 2)
- PRKD3 (protein kinase D3)
- CDS1 (CDP-diacylglycerol synthase 1)
- VAV1 (vav guanine nucleotide exchange factor 1)
- DGKG (diacylglycerol kinase gamma)
- DGKH (diacylglycerol kinase eta)
- PLEKHM1 (pleckstrin homology and RUN domain containing M1)
- GMIP (GEM interacting protein)
- PLCG2 (phospholipase C gamma 2)
- AGK (acylglycerol kinase)
- PLCB1 (phospholipase C beta 1)
- DGKK (diacylglycerol kinase kappa)
- DGKQ (diacylglycerol kinase theta)
- MYO9A (myosin IXA)
- PLEKHM1P1 (pleckstrin homology and RUN domain containing M1 pseudogene 1)
- PNPLA3 (patatin like domain 3, 1-acylglycerol-3-phosphate O-acyltransferase)
- DAGLB (diacylglycerol lipase beta)
- TNS2 (tensin 2)
- RAF1 (Raf-1 proto-oncogene, serine/threonine kinase)
- LIPC (lipase C, hepatic type)
- CIT (citron rho-interacting serine/threonine kinase)
- PCYT1A (phosphate cytidylyltransferase 1A, choline)
- TRPC6 (transient receptor potential cation channel subfamily C member 6)
- PRKCI (protein kinase C iota)
- PDZD8 (PDZ domain containing 8)
- CDC42BPA (CDC42 binding protein kinase alpha)
- LPL (lipoprotein lipase)
- CHN1 (chimerin 1)
- ROCK1 (Rho associated coiled-coil containing protein kinase 1)
- RASSF1 (Ras association domain family member 1)
- ARHGAP29 (Rho GTPase activating protein 29)
- VAV3 (vav guanine nucleotide exchange factor 3)
- PLCD1 (phospholipase C delta 1)
- DGAT1 (diacylglycerol O-acyltransferase 1)
- PLCH1 (phospholipase C eta 1)
- CHN2 (chimerin 2)
- PRKCA (protein kinase C alpha)
- ARAF (A-Raf proto-oncogene, serine/threonine kinase)
- RACGAP1 (Rac GTPase activating protein 1)
- CDC42BPB (CDC42 binding protein kinase beta)
- DGKE (diacylglycerol kinase epsilon)
- PRKCB (protein kinase C beta)
- RASGRP2 (RAS guanyl releasing protein 2)
- AWAT2 (acyl-CoA wax alcohol acyltransferase 2)
- PGS1 (phosphatidylglycerophosphate synthase 1)
- PNPLA2 (patatin like domain 2, triacylglycerol lipase)
- PNLIPRP1 (pancreatic lipase related protein 1)
- CDIPT (CDP-diacylglycerol--inositol 3-phosphatidyltransferase)
- PRKCH (protein kinase C eta)
- DEF8 (differentially expressed in FDCP 8 homolog)
- TRPC7 (transient receptor potential cation channel subfamily C member 7)
- PLPP2 (phospholipid phosphatase 2)
- PRKCG (protein kinase C gamma)
- ARHGEF28 (Rho guanine nucleotide exchange factor 28)
- PNPLA4 (patatin like domain 4, phospholipase and triacylglycerol lipase)
- PNLIP (pancreatic lipase)
- CDS2 (CDP-diacylglycerol synthase 2)
- PRKCE (protein kinase C epsilon)
- DGKD (diacylglycerol kinase delta)
- KSR1 (kinase suppressor of ras 1)
- PLCB4 (phospholipase C beta 4)
- RASGRP4 (RAS guanyl releasing protein 4)
- AKAP13 (A-kinase anchoring protein 13)
- AWAT1 (acyl-CoA wax alcohol acyltransferase 1)
- DGKB (diacylglycerol kinase beta)
- MYO9B (myosin IXB)
- UNC13C (unc-13 homolog C)
- PLPP3 (phospholipid phosphatase 3)
- STAC3 (SH3 and cysteine rich domain 3)
- RASSF5 (Ras association domain family member 5)
- MOGAT2 (monoacylglycerol O-acyltransferase 2)
- PLPP1 (phospholipid phosphatase 1)
- PLCD4 (phospholipase C delta 4)
- STAC2 (SH3 and cysteine rich domain 2)
- RAPGEF2 (Rap guanine nucleotide exchange factor 2)
- UNC13A (unc-13 homolog A)
- PRKD1 (protein kinase D1)
- UNC13B (unc-13 homolog B)
- PRKCQ (protein kinase C theta)
- MOGAT1 (monoacylglycerol O-acyltransferase 1)
- KSR2 (kinase suppressor of ras 2)
- CHPT1 (choline phosphotransferase 1)
- LIPG (lipase G, endothelial type)
